Organism: Homo sapiens
Source: Orphanet rare diseases and associated genes

Associated genes (3):
- ZP1 (zona pellucida glycoprotein 1): disease-causing germline mutation(s), PMID:24670168
- ZP2 (zona pellucida glycoprotein 2): disease-causing germline mutation(s), PMID:28646452
- ZP3 (zona pellucida glycoprotein 3): disease-causing germline mutation(s) (loss of function), PMID:28886340

Disease: Female infertility due to zona pellucida defect
Female infertility due to zona pellucida defect is a rare, genetic, female infertility disorder characterized by the presence of abnormal oocytes that lack a zona pellucida. Affected individuals are unable to conceive despite having normal menstrual cycles and sex hormone levels, as well as no obstructions in the fallopian tubes or defects of the uterus or adnexa.
Identifier: ORPHA:404466
Parent terms: is a Rare female infertility due to oocyte maturation defect
